Relations of Homo sapiens SPECC1L-ADORA2A in curated interaction databases, through Pathway Commons

SPECC1L-ADORA2A interacts with TRIM67 (BioGRID) [PMID 36215168].